# Ganglioside GQ1c (d18:1/26:0)

Organism: Homo sapiens
Source: Harmonizome dataset HMDB Metabolites of Enzymes
Set type: metabolite
Association: protein-metabolite associations by manual literature curation
Measurement: association by literature curation

Genes (39):
- CD1A (CD1a molecule)
- CD1E (CD1e molecule)
- PIGV (phosphatidylinositol glycan anchor biosynthesis class V)
- PIGG (phosphatidylinositol glycan anchor biosynthesis class G (EMM blood group))
- NPC2 (NPC intracellular cholesterol transporter 2)
- PIGX (phosphatidylinositol glycan anchor biosynthesis class X)
- CPTP (ceramide-1-phosphate transfer protein)
- GM2A (ganglioside GM2 activator)
- PIGB (phosphatidylinositol glycan anchor biosynthesis class B)
- PIGC (phosphatidylinositol glycan anchor biosynthesis class C)
- PIGP (phosphatidylinositol glycan anchor biosynthesis class P)
- GBGT1 (globoside alpha-1,3-N-acetylgalactosaminyltransferase 1 (FORS blood group))
- B3GNT5 (UDP-GlcNAc:betaGal beta-1,3-N-acetylglucosaminyltransferase 5)
- PIGH (phosphatidylinositol glycan anchor biosynthesis class H)
- PIGQ (phosphatidylinositol glycan anchor biosynthesis class Q)
- PLEKHA8 (pleckstrin homology domain containing A8)
- GLTP (glycolipid transfer protein)
- CD1C (CD1c molecule)
- GLTPD2 (glycolipid transfer protein domain containing 2)
- GBA2 (glucosylceramidase beta 2)
- PIGU (phosphatidylinositol glycan anchor biosynthesis class U)
- PIGW (phosphatidylinositol glycan anchor biosynthesis class W)
- GPAA1 (glycosylphosphatidylinositol anchor attachment 1)
- PIGT (phosphatidylinositol glycan anchor biosynthesis class T)
- CD1D (CD1d molecule)
- PIGY (phosphatidylinositol glycan anchor biosynthesis class Y)
- PIGK (phosphatidylinositol glycan anchor biosynthesis class K)
- PLEKHA8P1 (pleckstrin homology domain containing A8 pseudogene 1)
- PIGF (phosphatidylinositol glycan anchor biosynthesis class F)
- PIGM (phosphatidylinositol glycan anchor biosynthesis class M)
- PIGZ (phosphatidylinositol glycan anchor biosynthesis class Z (Gwada blood group))
- PIGA (phosphatidylinositol glycan anchor biosynthesis class A)
- PIGN (phosphatidylinositol glycan anchor biosynthesis class N)
- LBP (lipopolysaccharide binding protein)
- PIGL (phosphatidylinositol glycan anchor biosynthesis class L)
- PIGO (phosphatidylinositol glycan anchor biosynthesis class O)
- PIGS (phosphatidylinositol glycan anchor biosynthesis class S)
- B3GALT5 (beta-1,3-galactosyltransferase 5)
- CD1B (CD1b molecule)

Link: http://www.hmdb.ca/metabolites/HMDB11960
